Organism: Homo sapiens
Source: Enrichr library Rummagene transcription factors
Set type: gene sets mined from supplementary tables of open-access papers
Resource: https://rummagene.com/

Genes (321):
TLNRD1, RCN3, GBP2, SLC35B2, LAIR2, CD40, FRAT2, STARD8, PLA2G7, IGFBPL1, TRAF1, ZNF697, FFAR2, TMEM185B, HPS5, FEZ1, SLC2A6, EVI2A, KLF10, MTCL2, BID, GPR35, SLC25A24, INVS, TNFAIP8,
SMG9, IER2, LAMB3, ADORA2A, CCL2, GRAMD2B, TNF, SERPINB2, MFSD2A, ECE1, TUBB6, MAFF, PTGS2, GADD45B, IVNS1ABP, NOCT, PNPLA1, CCL4L2, COQ8B, ATF3, PDSS1, CDC42EP2, F3, GJB2, GIT1,
TALDO1, VSIG4, AZIN1, COP1, SLC43A3, KDM6B, OASL, ZNF354A, NLRP3, LONRF1, MAFB, KCNJ2, ACAT2, PPP1R10, IL6, CCL4L1, IER3, CXCL2, ZNF516, RASGEF1B, CLEC6A, DUSP1, PSEN1, GBP3, LAIR1,
HNMT, CLIC4, SOD2, PPP2R1B, PNRC1, ISG15, IL36G, CLEC12A, CCL23, PTGES, GCH1, SDCCAG8, APOL1, CD1D, LIMK2, RBBP6, CSRNP1, IFNG, CFB, TP53INP2, BCL2A1, ANXA2, ANGEL1, NABP1, TLR2,
EBI3, MSC, INSIG1, APOL4, APOL3, EDN1, IL12B, PTGER2, KMO, CREB5, IL4I1, THBS1, TNIP3, CCL15, PFKFB3, NUSAP1, NINJ1, PHLDA1, PMAIP1, ACOD1, ARL5B, MS4A7, BCL3, ELL2, MCTP1,
MARCKS, SLC39A8, RPS6KA1, STEAP4, SLC16A10, CYP4B1, TP53BP2, CCL4, CXCL10, DNAAF1, ZBTB10, IFNB1, BCL7B, OLR1, EHD1, PLAU, XBP1, PLAGL2, BTG3, PHACTR1, DNAJB4, BATF3, RNF19B, ZMYND15, NBN,
SERPINB8, SLC1A3, CCL3L3, HK1, CASP4, ORM2, PTAFR, PDE4B, CASP7, CCL8, TICAM1, ADM, PIM3, CCNL1, DRAM1, NFKB1, CCL20, GPR132, CD69, TUBB, PTGER4, PLEKHF2, ORM1, TMEM88, PLAUR,
TAGAP, NFKBID, CD83, CCL3L1, CCL18, CEBPA, CD300LB, SWSAP1, EGR3, ITPRIP, PLK3, SNN, PLEK, NPY5R, SFT2D2, SLAMF7, RHOB, HCAR3, RILPL2, APOL2, CDKN1A, SGSM3, EMC2, SGK1, FTH1,
ANG, LPL, SLC35F5, CCL3, NFE2L3, FAM177A1, PHF20L1, CDK2, NFKBIB, FMO5, SKIL, EGR1, ZC3H12A, DUSP2, SRC, REL, TMPO, AHR, ETS2, ZC3H12C, TNFAIP6, CCDC137, IL23A, ACKR3, G0S2,
IER5, HAND1, NFKB2, MTF1, DDIT4, PPP1R15B, SLC11A2, LDLR, CCR2, SLC46A2, SELPLG, ADAMDEC1, NFKBIA, SMPDL3A, CXCL1, WTAP, RNF144B, INKA2, GBP1, ADAMTSL1, JUN, MID1IP1, HHEX, ICAM1, IRAK2,
EPM2AIP1, IGSF6, OSM, DCUN1D3, SLC30A2, DUSP5, UPB1, WSB1, P2RX4, TIFA, TMEM39A, QSER1, MAP3K8, IRF8, EGR2, DNAJA1, RNF213, FSCN1, CYRIA, MAPK6, IL1B, CLEC4D, SOWAHC, PPP1R15A, PTX3,
GPR183, TNFAIP3, P2RX7, NFE2L2, MASTL, CASP8, TNFAIP2, C3AR1, JUNB, CPTP, SAMD4B, IL1RN, BAIAP2, NFKBIE, ZFP36, PRR7, RIPK2, ETV3, HIVEP1, VHL, GPBAR1, BIRC3, BTG2, CD44, RAP2C,
CXCL3, SDC4, LRRC32, SAMSN1, NFKBIZ, ANXA2P2, HCAR2, CASP5, KYNU, PDK4, YRDC, CCRL2, LAMP3, GPR84, FAM53B, SOCS3, ATP5MC1, IL1A, MOB3C, SLPI, SERPINB9

Set: PMC4026482-pone.0097702.s010.xlsx-LPS 1 8FC 1hour-Symbol IRF6
Study: PMC4026482
